Transcription factor: ZNF614 (zinc finger protein 614)
Species: Homo sapiens
Database: ChEA3 tissue library, retina
Content: genes co-expressed with the factor in samples of this tissue

Co-expressed genes (300):
ZNF649, ZNF155, ZNF334, ZNF350, ZNF329, ZNF134, ZNF226, ZNF548, ZNF461, ZNF253, ZNF613, ZNF615, ZNF626, ZNF776, ZNF419, HPS4, ZNF433, C21orf91, ZNF610, ZNF181, ZNF549, ZNF491, ZNF160, ZNF607, ZNF606,
ZNF529, ZNF234, ZNF415, ZNF763, ZNF555, ZNF616, GOSR1, ZNF8, ZNF382, ZNF230, ZNF223, ZNF737, ZNF83, ZNF211, ZNF570, ZNF627, ZNF816, ZNF304, ZNF567, C22orf39, ZNF551, ZNF136, ZNF43, ZNF790, ZNF599,
SYNRG, ZIK1, EIF4ENIF1, ZNF542P, ZNF663P, ZNF260, TMEM170A, ZNF583, ZNF677, ZFP30, ARMCX5, ZNF227, ZNF222, ZNF766, ZNF28, ZNF841, CTD-2554C21.2, ZNF708, ZNF507, TM2D3, TTC3, ZNF182, ZFP14, ZNF420, ZNF180,
ZNF302, ZNF404, CARD8, ZNF132, AMZ2P1, ZNF671, ZNF175, ZNF546, ZNF264, ZNF566, ZNF558, LRRC28, LARGE1, CRYZL1, RP5-981L23.2, ZNF587, HMG20A, AC074141.3, ARMCX4, ZNF582, DPY19L3, SS18L1, ZNF844, TSPYL3, KDM6A,
GDPD1, ZNF154, ZNF826P, ANKDD1A, ZNF45, USP30, ZNF793, ZNF285, FBXL20, STAG2, IPO5P1, ZNF417, ZNF274, CBFA2T2, ZNF224, MIS12, ZNF343, ZNF550, C17orf75, ZNF792, NLRP2, RGPD2, ZNF431, USP51, ZNF439,
SOCS7, CTPS2, RAB39B, GALC, ZNF112, CEP95, ZNF254, HSDL1, ZNF418, RBBP9, STXBP4, ZNF20, ELP2, DYNC2LI1, LLNLF-187D8.1, ZNF840P, GRK3, PKNOX1, FAM217B, GPCPD1, ZNF836, RSPH14, EPHX2, ZNF565, ZNF781,
ACSS1, RABL2B, NDUFAF5, ZNF568, ZNF586, SETD4, ZNF416, NEXMIF, FAM227A, LINC02210, CECR2, ZNF397, ZNF527, ZBTB33, ZNF814, ZNF493, ZNF813, DZANK1, ZNF256, AC006116.22, TARS3, YIPF6, SDHC, DET1, RFPL3S,
ZNF320, TCP10L3, ERVK3-1, CASC3, ZNF585A, ZNF486, ARPIN, ZNF772, ZNF624, RTL5, NRIP1, ZMAT1, ZNF70, VEZF1, HACD3, PIK3C3, SRRD, ARIH1, VN1R108P, ADA2, GGA2, HMGN1, TAF9B, TP53RK, EPX,
TMEM231, PIAS1, ZNF135, ZNF24, PEX11A, PHF8, ZNF225, TMEM50B, EFHC2, HMGN5, INTS6L, TMEM167A, PAXBP1, RGPD6, PCMTD2, DNAL1, LRRC37B, DYRK1A, ADNP, KLHL15, RP11-255H23.2, ZNF701, HEMK2, RPGR, ZNF559,
LRCH2, JAM2, RP11-437B10.1, IL3RA, RBM39, MTSS1, GPRASP3, PGBD3, NHS, RGPD1, ATOSA, ZNF709, BCLAF3, PIGA, APOOL, TAF1, RNMT, SPIN3, KLHL7, METTL16, SLC25A17, TIGD7, LAMTOR3, CH17-258A22.4, MTND4LP14,
RPAIN, ZNF554, CTD-2245F17.3, RCHY1, SYTL4, AC006449.1, AC006449.2, ZC3H12B, TDRD9, SRRM4, HIF3A, DAAM1, POLR3F, ZFP3, CDIN1, ABI2, SOX6, CES4A, TFIP11, OFD1, DZIP3, PRKX, ZNF146, ZNF577, ZNF682,
MSL1, DLG3, BEX4, ARL10, ICE2, TMLHE, ZNF426, ZNF846, SLC40A1, TSPAN31, ZNF30, DDX17, USP33, MT-ND2, CEP63, ZNF286B, ZNF630, TRAPPC13P1, RP11-160C18.2, USP16, RALGPS1, IFT20, IQCN, KDM3A, ZNF761
